Organism: Sus scrofa
Source: Gene Ontology annotations
Aspect: biological process
Evidence codes: IBA biological aspect of ancestor; IEA electronic annotation

Genes annotated directly: involved in, IBA; IEA (5):
ALPK1, DHX58, RIGI, TIFA, TRAF3IP3

Genes annotated directly: involved in, IEA (10):
BECN1, CGAS, DDX3X, IPO5, IRF3, MAVS, STING1, TBK1, TRAF6, TRIM25

Further genes annotated to more specific terms (28):
CCDC92, CLPB, DDX41, HAVCR2, IFIH1, INAVA, IRAK1, IRAK4, IRF5, LACC1, MYD88, NLRP6, NR1H4, OAS1, OTULIN, PHB1, PIK3AP1, RIPK2, RNF135, RNF34, SCIMP, TLR3, TLR7, TLR8, TLR9,
TNIP2, UNC93B1, XIAP

GO term: cytoplasmic pattern recognition receptor signaling pathway
The series of molecular signals initiated by the binding of a ligand from another organism to a cytoplasmic pattern recognition receptor (PRR). PRRs bind pathogen-associated molecular pattern (PAMPs), structures conserved among microbial species.
Identifier: GO:0002753
Synonyms: cytoplasmic pathogen receptor signaling pathway; cytoplasmic pattern recognition receptor signalling pathway; cytoplasmic PRR signaling pathway; cytosolic PAMP receptor signaling pathway; cytosolic pattern recognition receptor signaling pathway
Parent terms: is a pattern recognition receptor signaling pathway; is a intracellular receptor signaling pathway
Child terms with annotated genes: nucleotide-binding domain, leucine rich repeat containing receptor signaling pathway (7); RIG-I signaling pathway (4); MDA-5 signaling pathway (1); endolysosomal toll-like receptor signaling pathway (16); cGAS/STING signaling pathway (3); inflammasome-mediated signaling pathway (2)
